Mental Retardation, X-Linked
Homo sapiens, DisGeNET, curated associations

UMLS: C1136249
Class: Disease or Syndrome

Associated genes (29):
- IL1RAPL1 (interleukin 1 receptor accessory protein like 1): score 0.58; CTD, GENOMICS_ENGLAND; 1 papers
- ZNF711 (ZFX family zinc finger ZNF711): score 0.52; CTD, GENOMICS_ENGLAND; 1 papers
- ZNF41 (zinc finger protein 41): score 0.52; CTD, GENOMICS_ENGLAND; 2 papers
- UPF3B (UPF3B regulator of nonsense mediated mRNA decay): score 0.52; CTD, GENOMICS_ENGLAND; 1 papers
- RAB39B (RAB39B, member RAS oncogene family): score 0.51; CTD, GENOMICS_ENGLAND; 1 papers
- ZNF674 (zinc finger protein 674): score 0.51; CTD, GENOMICS_ENGLAND; 2 papers
- SYP (synaptophysin): score 0.50; CTD, GENOMICS_ENGLAND; 1 papers
- ATRX (ATRX chromatin remodeler): score 0.40; CTD; 1 papers
- DLG3 (discs large MAGUK scaffold protein 3): score 0.40; CTD; 1 papers
- OPHN1 (oligophrenin 1): score 0.40; CTD; 1 papers
- PQBP1 (polyglutamine binding protein 1): score 0.40; CTD; 2 papers
- SLC6A8 (solute carrier family 6 member 8): score 0.37; CTD; 1 papers
- CASK (calcium/calmodulin dependent serine protein kinase): score 0.35; CTD; 2 papers
- PAK3 (p21 (RAC1) activated kinase 3): score 0.34; GENOMICS_ENGLAND; 0 papers
- ZMYM3 (zinc finger MYM-type containing 3): score 0.33; GENOMICS_ENGLAND; 1 papers
- IQSEC2 (IQ motif and Sec7 domain ArfGEF 2): score 0.33; CTD; 1 papers
- AGTR2 (angiotensin II receptor type 2): score 0.32; CTD; 1 papers
- GDI1 (GDP dissociation inhibitor 1): score 0.32; CTD; 2 papers
- ARHGEF9 (Cdc42 guanine nucleotide exchange factor 9): score 0.32; CTD; 1 papers
- FGD1 (FYVE, RhoGEF and PH domain containing 1): score 0.31; CTD; 1 papers
- ARHGEF6 (Rac/Cdc42 guanine nucleotide exchange factor 6): score 0.31; GENOMICS_ENGLAND; 1 papers
- DIPK2B (divergent protein kinase domain 2B): score 0.31; CTD; 1 papers
- BRWD3 (bromodomain and WD repeat domain containing 3): score 0.31; GENOMICS_ENGLAND; 0 papers
- ZNF81 (zinc finger protein 81): score 0.31; GENOMICS_ENGLAND; 0 papers
- MAOA (monoamine oxidase A): score 0.30; CTD; 1 papers
- XK (X-linked Kx blood group antigen, Kell and VPS13A binding protein): score 0.30; GENOMICS_ENGLAND; 1 papers
- PCDH19 (protocadherin 19): score 0.30; CTD; 1 papers
- PTCHD1 (patched domain containing 1): score 0.30; CTD; 1 papers
- RAB40AL (RAB40A like): score 0.30; CTD; 1 papers
